positive regulation of reticulophagy
Gallus gallus, Gene Ontology annotations

Any process that increases the frequency, rate or extent of reticulophagy.

Identifier: GO:0140501
Synonyms: positive regulation of autophagy of the endoplasmic reticulum; positive regulation of autophagy of the ER; positive regulation of endoplasmic reticulum autophagy; positive regulation of ER autophagy; positive regulation of ER-phagy
Parent terms: is a positive regulation of macroautophagy; is a regulation of reticulophagy
Regulates: positively regulates reticulophagy
Aspect: biological process
Evidence codes: IEA electronic annotation; ISS sequence or structural similarity

Genes annotated directly (3):
- CDK5RAP3 (CDK5 regulatory subunit associated protein 3): involved in, IEA
- DDRGK1 (DDRGK domain containing 1): involved in, IEA
- UFL1 (UFM1 specific ligase 1): involved in, IEA; ISS
